Organism: Homo sapiens
Source: miEAA, miRWalk GO mature

microRNAs (11):
hsa-miR-766-3p hsa-miR-20a-5p hsa-miR-484 hsa-miR-29a-3p hsa-miR-1229-3p hsa-miR-615-3p hsa-miR-34a-5p hsa-miR-124-3p hsa-miR-335-5p hsa-miR-193b-3p hsa-miR-93-3p

microRNA set: GO0001881 receptor recycling
